# MAL13 (transcription factor MAL13)

Organism: Saccharomyces cerevisiae
Source: TFLink, small- and large-scale evidence

Targets (61):
- MAL32 (alpha-glucosidase MAL32)
- AFT1 (DNA-binding transcription factor AFT1)
- WHI2 (Whi2p)
- ASF1 (nucleosome assembly factor ASF1)
- FET4 (Fet4p)
- TIS11 (Tis11p)
- NDD1 (Ndd1p)
- BAS1 (Bas1p)
- TIM50 (protein translocase subunit TIM50)
- MAL12 (alpha-glucosidase MAL12)
- PCL7 (Pcl7p)
- SCJ1 (Scj1p)
- TRX1 (thioredoxin TRX1)
- LAS21 (mannose-ethanolamine phosphotransferase LAS21)
- SCO1 (Cu-binding protein SCO1)
- DID4 (ESCRT-III subunit protein DID4)
- IZH2 (PAQR-type receptor)
- BUD6 (formin-mediated actin nucleation enhancer)
- RIB2 (bifunctional DRAP deaminase/tRNA pseudouridine synthase RIB2)
- RPL40A (ubiquitin-60S ribosomal protein eL40 RPL40A fusion protein)
- HIR2 (Hir2p)
- RPL29 (60S ribosomal protein eL29 RPL29)
- ISW1 (chromatin-remodeling ATPase ISW1)
- RPL41A (60S ribosomal protein eL41 RPL41A)
- SPC3 (signal peptidase complex subunit SPC3)
- BAT2 (branched-chain-amino-acid transaminase BAT2)
- MAL31 (maltose permease)
- AIM41 (Aim41p)
- SWI1 (Swi1p)
- EMC6 (Emc6p)
- MAL11 (alpha-glucoside permease)
- RPL42A (60S ribosomal protein eL42 RPL42A)
- TRX2 (thioredoxin TRX2)
- TOM7 (Tom7p)
- TAD1 (tRNA-specific adenosine deaminase)
- UTP7 (Utp7p)
- RGA2 (GTPase-activating protein RGA2)
- PHO89 (Pho89p)
- KTR3 (mannosyltransferase KTR3)
- MRPL15 (mitochondrial 54S ribosomal protein mL57 MRPL15)
- BET2 (Rab geranylgeranyltransferase BET2)
- RPS23B (40S ribosomal protein uS12 RPS23B)
- ARG4 (argininosuccinate lyase ARG4)
- APJ1 (Apj1p)
- COX7 (cytochrome c oxidase subunit VII)
- KAP114 (karyopherin KAP114)
- SPL2 (Spl2p)
- SMB1 (mRNA splicing protein SMB1)
- MCH4 (Mch4p)
- RPS29B (40S ribosomal protein uS14 RPS29B)
- BIK1 (Bik1p)
- GCR1 (transcription regulator GCR1)
- RPS30B (40S ribosomal protein eS30 RPS30B)
- VAM7 (Vam7p)
- RPS28B (40S ribosomal protein eS28 RPS28B)
- UFE1 (Ufe1p)
- SND2 (Snd2p)
- ASK1 (Ask1p)
- LGE1 (Lge1p)
- FRT1 (Frt1p)
- PHM6 (Phm6p)
